Set: Giant Cell Tumors
Species: Homo sapiens
Database: Enrichr library DisGeNET
Set type: genes associated with a disease
Resource: https://www.disgenet.org

Genes (49):
TGFB1, H3-3A, USP6, PTH, IGF1, TP53, TNFSF11, MET, FGFR2, IL6, H3-3B, CCNA2, RAF1, MMP9, MKI67, S100A10, EWSR1, FOS, CCL2, MIR126, CDH11, ZNF687, CSF1, CCND1, F2R,
GJA1, AR, PTHLH, FGF23, IL17A, TNC, MDM2, CD68, MIB1, VIM, IL34, BSG, SH3BP2, SATB2, SRC, SMUG1, VEGFA, MMP2, UCHL1, SQSTM1, KRAS, COL6A3, IGFBP4, BRAF
